DGIdb Drug Targets 2026
Organism: Homo sapiens
Source: Harmonizome
Sets of proteins targeted by drugs by data aggregation

ADORA1 (LUF5831)
GMNN, AR (BROQUINALDOL)
ADORA1 (LUF5962)
HIF1A, GMNN (DIACYLGLYCEROL KINASE INHIBITOR II)
BDKRB2, BDKRB1 (BRADYKININ; A linear nonapeptide messenger belonging to the kinin group of proteins, with amino acid sequence RPPGFSPFR. Enzymatically produced from kallidin in the blood, it is a powerful vasodilator that causes smooth muscle contraction, and may mediate inflammation. (Chemical Entities of Biological Interest Ontology, CHEBI_3165))
NPC1, RAB9A, PLK1, ATAD5 (3,5-DIPHENYLISOXAZOLE)
BLM, USP1, POLK, VDR, AR (PHANQUONE)
AR (PHENYLETHYL ALCOHOL)
HSP90AB1, HSP90AA1 (CUCURBITACIN D)
HRH3 (PITOLISANT HYDROCHLORIDE)
MTNR1A, MTNR1B (TASIMELTEON; A member of the class of 1-benzofurans that is propionamide in which one of the amide hydrogens is replaced by a [(1R,2R)-2-(2,3-dihydro-1-benzofuran-4-yl)cyclopropyl]methyl group. A melatonin receptor agonist used for the treatment of non-24-hour sleep-wake disorder. (Chemical Entities of Biological Interest Ontology, CHEBI_79042))
ALDH1A1 (5-METHOXYISATIN)
ADRA2B, ADRA2A, ADRA2C, KCNH2 (GUANABENZ ACETATE)
BDKRB2 ([3H]NPC17731)
BTK (DD-03-171)
AKT1 (5-METHOXYCANTHINONE)
RXRA (HX 531)
PSMB8 (ONX-0914)
BCHE, ACHE (TACRINE HYDROCHLORIDE)
MAOB, CASP3, MAOA, AHR, NFE2L2 (NAPHTHOQUINONE; A polycyclic aromatic ketone metabolite of naphthalene. (Chemical Entities of Biological Interest Ontology, CHEBI_25481))
ALOX15 (CHAULMOOGRIC ACID, ETHYL ESTER)
ACE, SLC18A2, VDR, AR (DESERPIDINE)
CD6 (ONCOLYSIN CD6)
MET (HEPATOCYTE GROWTH FACTOR)
ACKR3, CXCR3, CXCR4 (CXCL12Α)
TRPM6, STAT6, IL10, NRG1, TNF, ABCB1 (PROTON PUMP INHIBITOR)
ADORA3, CYP1A2 (VUF5574)
SOAT1, HNF4A (BENFLUOREX)
MET (TEPOTINIB HYDROCHLORIDE)
NR3C1 (CORT 108297)
